Salt-inducible kinase 1 (SIK1)
Therapeutic Target Database, literature-reported target

Gene: SIK1
Synonyms: Serine/threonine-protein kinase SNF1LK; Serine/threonine-protein kinase SNF1-like kinase 1; Serine/threonine-protein kinase SIK1; SNF1LK; SIK-1; SIK
Class: Kinase
EC number: EC 2.7.11.1
Function: Phosphorylates HDAC4, HDAC5, PPME1, SREBF1, CRTC1/TORC1. Inhibits CREB activity by phosphorylating and inhibiting activity of TORCs, the CREB-specific coactivators, like CRTC2/TORC2 and CRTC3/TORC3 in response to cAMP signaling. Acts as a tumor suppressor and plays a key role in p53/TP53-dependent anoikis, a type of apoptosis triggered by cell detachment: required for phosphorylation of p53/TP53 in response to loss of adhesion and is able to suppress metastasis. Part of a sodium-sensing signaling network, probably by mediating phosphorylation of PPME1: following increases in intracellular sodium, SIK1 is activated by CaMK1 and phosphorylates PPME1 subunit of protein phosphatase 2A (PP2A), leading to dephosphorylation of sodium/potassium-transporting ATPase ATP1A1 and subsequent increase activity of ATP1A1. Acts as a regulator of muscle cells by phosphorylating and inhibiting class II histone deacetylases HDAC4 and HDAC5, leading to promote expression of MEF2 target genes in myocytes. Also required during cardiomyogenesis by regulating the exit of cardiomyoblasts from the cell cycle via down-regulation of CDKN1C/p57Kip2. Acts as a regulator of hepatic gluconeogenesis by phosphorylating and repressing the CREB-specific coactivators CRTC1/TORC1 and CRTC2/TORC2, leading to inhibit CREB activity. Also regulates hepatic lipogenesis by phosphorylating and inhibiting SREBF1. In concert with CRTC1/TORC1, regulates the light-induced entrainment of the circadian clock by attenuating PER1 induction; represses CREB-mediated transcription of PER1 by phosphorylating and deactivating CRTC1/TORC1. Serine/threonine-protein kinase involved in various processes such as cell cycle regulation, gluconeogenesis and lipogenesis regulation, muscle growth and differentiation and tumor suppression.

Drugs by highest clinical status
Investigative: HG-9-91-01 (inhibitor); PMID24900538C2c (inhibitor)
